Set: RAD51D
Species: Homo sapiens
Database: Harmonizome dataset MSigDB Cancer Gene Co-expression Modules
Description: RAD51 paralog D. The protein encoded by this gene is a member of the RAD51 protein family. RAD51 family members are highly similar to bacterial RecA and Saccharomyces cerevisiae Rad51, which are known to be involved in the homologous recombination and repair of DNA. This protein forms a complex with several other members of the RAD51 family, including RAD51L1, RAD51L2, and XRCC2. The protein complex formed with this protein has been shown to catalyze homologous pairing between single- and double-stranded DNA, and is thought to play a role in the early stage of recombinational repair of DNA. Alternative splicing results in multiple transcript variants. Read-through transcription also exists between this gene and the downstream ring finger and FYVE-like domain containing 1 (RFFL) gene. [provided by RefSeq, Jan 2011] (NCBI Entrez Gene Database, 5892)
Link: http://www.broadinstitute.org/gsea/msigdb/cards/MORF_RAD51L3
Set type: co-expressed gene
Association: gene-gene associations by co-expression of genes across collections of microarray samples
Measurement: gene expression by microarray or RNA-seq

Genes (391):
ABCB1, ABCB10, ABCC8, ABO, ACKR1, ADAM20, ADAM22, ADAMTSL3, ADCY3, ADCYAP1, ADGRL2, ADRA1A, AFF2, AKAP3, AMMECR1, ANXA10, AOC4P, APOBEC1, AQP7, ARFGEF2, ARL3, ASB4, ATF2, ATF6B, ATP10B,
ATP2B2, ATP4B, ATP6V0A2, ATP8A2, ATP8B1, ATXN3, B4GALT6, BARX2, BCL2L11, BIRC5, BMP10, BNIP1, BRCA1, BRD4, BRINP3, BRWD1, C1orf216, CA3, CACNA2D1, CACNB1, CADM4, CALN1, CAMK4, CAMTA1, CASP10,
CCL16, CCN6, CCR3, CD3E, CD8A, CDC42BPA, CDC73, CDH4, CDH8, CDKL5, CDR1, CELA2B, CEP162, CFH, CHRNB4, CHST1, CLCN3, CMKLR2, CNTN6, COL14A1, COL19A1, COL8A1, COLGALT2, COQ7, COX6A2,
CPB2, CPEB3, CPZ, CRHR1, CTRL, CTSB, CXCL5, CYP11A1, CYP2C19, CYP2D6, CYP2E1, CYP4F2, DAZL, DBT, DDI2, DDX52, DGCR5, DKFZP434C153, DMD, DMPK, DNAJC16, DNAJC22, DRC3, DRD1, ECM2,
EDIL3, EDN3, ELAVL2, EPHB2, ERC1, ERCC4, EXOC4, EYA1, F2RL1, F2RL3, FAM110B, FAM13A, FAM153B, FAS, FBXL4, FGA, FGF18, FGF2, FIG4, FLJ16124, FLRT2, FNTB, FOSL1, FRY, FSHR,
FUT1, FZD5, GABRA1, GABRB2, GCA, GCM1, GHRHR, GJB5, GLE1, GLRA3, GNG4, GPR15, GPR171, GPR18, GPR19, GRIK1, GRIK5, GUCY2C, GUCY2F, GYPA, GYS2, H3C6, HAAO, HABP4, HCRTR2,
HEPH, HNF1A, HOXB7, HOXC11, HOXD4, HSD3B2, HSPA1L, HTR1B, HTR1E, HTR2C, HTR3A, IFNA1, IFNA10, IFNA14, IFNA2, IFNA8, IFNW1, IGH, IGKV7-3, IL11RA, IL13, IL13RA1, IL16, IL4, IL5,
IL7, IPO9, ISL1, ITGA2, ITGBL1, ITIH1, ITIH3, IVL, JADE3, JRKL, KCNA5, KDR, KIAA0485, KLHL23, KLRC4, KNG1, KPNA1, KRR1, KRT2, KRT33A, KRT34, KRT86, LDB3, LECT2, LGI1,
LILRA1, LILRA4, LORICRIN, LPAR4, LPGAT1, LRP4, LRP6, MAGEA8, MAGEA9, MAGI1, MAP2, MAP2K7, MAP3K1, MASP2, MC5R, MDM2, MFN1, MGA, MINDY2, MLLT10, MON2, MPP3, MPZL1, MPZL2, MSH3,
MSL3, MUC8, MYH2, MYOZ3, MYT1, NCKIPSD, NEB, NEDD4L, NFAT5, NHEJ1, NOL4, NOS2, NOTCH4, NOVA1, NPAS2, NPFF, NR1I2, NR2F1, NR3C2, NRTN, NTNG2, NXPE3, OCM, OPCML, OR10H3,
OR2B6, OTC, P2RY10, PAPPA2, PART1, PAX6, PAX7, PAX9, PAXIP1, PCDHB17P, PCM1, PDCD1, PDE10A, PDE4D, PDE6A, PDPN, PGM3, PHF10, PHLDB1, PHOX2B, PIK3C2A, PIK3CB, PLA2R1, PLEKHB1, PLPPR4,
POFUT2, POLR1HASP, POLR2K, POLR3F, POU6F1, POU6F2, PPM1E, PPP1R12B, PPP1R1A, PPP2R5B, PRIM2, PRKCA, PRPS1L1, PSD, PSG1, PTPN20, PTPRB, PTPRR, PTPRS, PVR, R3HCC1L, RAD51D, RB1CC1, RBBP7, RBMS3,
RBMXL1, REPS2, RGS7, RNF24, ROR2, RORB, RPS6KA5, RREB1, RUNX2, RXRG, RYR1, RYR3, S100A5, SCN7A, SEMA6A, SERPINA4, SGCD, SGPL1, SIM2, SIX6, SLC14A2, SLC15A1, SLC16A5, SLC17A1, SLC17A3,
SLC17A7, SLC18A1, SLC22A6, SLC26A4, SLC33A1, SLC46A3, SLC4A3, SLC4A4, SLC4A8, SLC6A2, SMYD3, SOAT2, SOCS6, SPA17, SPAG11B, SPATA2, SPRR2C, SRPK3, ST8SIA1, STAC, STAG1, STARD5, SULT4A1, SUPT3H, SYNJ2,
SYT5, TACC2, TANC2, TBX19, TBXT, TENM4, TFDP2, THPO, TLL1, TMEM26, TNIK, TNK1, TPD52, TPD52L1, TRIM24, TRIO, TSHB, TSPAN2, TSSK2, TTN, TTTY1, UBE4B, ULK2, USP20, USP46,
VPS35L, VSTM4, WBP4, ZBTB14, ZBTB40, ZNF132, ZNF133, ZNF134, ZNF141, ZNF157, ZNF200, ZNF202, ZNF266, ZNF33B, ZP2, ZSCAN26
